# GOBP_PROTEIN_IMPORT_INTO_MITOCHONDRIAL_INTERMEMBRANE_SPACE

Organism: Mus musculus
Source: MSigDB 2026.2.Mm, GO biological process

protein import into mitochondrial intermembrane space

Members (6):
Chchd4 Aifm1 Gfer AU015836 Ccs Hspd1

Exact source: GO:0045041
